Gene set: BIOCARTA_VDR_PATHWAY
Species: Homo sapiens
Database: MSigDB 2026.2.Hs, BioCarta pathways
Description: Control of Gene Expression by Vitamin D Receptor. The vitamin D receptor, VDR is the mediator of all genomic actions of vitamin D3 and its analogs. It belongs to a family of ligand induced transcription factors, nuclear receptors (NRs). Vitamin D3 is the main regulator of calcium homeostasis and is critical in bone formation. It is also involved in controlling cellular growth, differentiation and apoptosis, which makes synthetic vitamin D3 analogues interesting for therapy of such diseases as cancer and psoriasis. NRs are comprised of: an amino-terminal activation function domain AF-1; the DNA-binding domain; a hinge region; and a carboxy-terminal ligand-binding domain containing a second activation function, AF-2. VDR acts primarily as a heterodimer with the retinoid X receptor (RXR) on vitamin D response elements (VDREs). It interacts with the transcription machinery and nuclear receptor coactivators or corepressors to regulate target gene activity. NRs coregulators can be divided into 3 major classes: 1)ATP-dependent chromatin remodeling complexes that are involved in the location and association of nucleosomes with DNA; 2) Enzymes that catalyze modifications of histone tails to regulate histone-histone and histone-DNA interactions 3) General transcription factors adaptors that bridge the functions between regulators and basal transcription factors. A novel multifunctional ATP-dependent chromatin remodeling complex c WINAC directly interacts with the vitamin D receptor. It contains BRG1 or hBRM as ATPase subunits as all SWI/SNF complexes do, but it also has subunits associated with DNA replication (TopoII_ and CAF-1p150) and transcript elongation through nucleosomes (FACTP140) not found before in SWI/SNF complexes. WINAC also contains the Williams syndrome transcription factor (WSTF). WSTF appears to function as a platform protein for the assembly of components in WINAC, and it interacts directly with the vitamin D receptor in a ligand-independent manner. WINAC and vitamin Dreceptor are targeted to vitamin D responsive promoters in the absence of ligand to both positively and negatively regulated genes. WINAC may rearrange the nucleosome array around the positive and negative VDREs, thereby facilitating the coregulatory complexes access for further transcription control. Upon ligand binding, two HAT complexes, p160/CBP and TRRAP/PCAF, coactivate the NR function. The p160 proteins (SRC protein family) interact directly with an NR activation surface AF2 and serve as platforms for the recruitment of histone-modifying enzymes, including CBP/p300 and methyltransferases. The SRC/p160 family members SRC-1 and p/CIP, as well as CBP and p300 contain intrinsic histone acetyltransferase activity(HAT). Both the HAT activity and the histone methyltransferase activity may cooperate in histone modification and facilitate nucleosome remodeling and recruitment of transcriptional machinery. A third group of coactivators is represented by thyroid receptor-associated proteins (TRAP)/vitamin D receptor-interacting proteins (DRIP). This complex may play a role by directly contacting the basal transcriptional machinery. As the VDR/RXR heterodimer also represses transcription in a ligand-dependent manner through negative VDRE (nVDRE), a number of corepressor proteins such as NCoR and ALIEN may also be recruited to the surface of the receptor. They, too function as platforms but serve to recruit enzymes such as histone deacetylases. WINAC association with VDR facilitates targeting of a putative corepressor complex to the nVDRE

Members (24):
ACTL6A, ARID1A, BAZ1B, CARM1, CHAF1A, COPS2, CREBBP, EP300, HDAC1, KAT2B, MED1, NCOA1, NCOR1, PRMT1, RXRA, SMARCA4, SMARCC1, SMARCC2, SMARCD1, SMARCE1, SUPT16H, TOP2B, TSC2, VDR
